# glutamate secretion (GO:0014047)

Organism: Homo sapiens
Source: miEAA, GO Annotations indirect mature

microRNAs (104):
hsa-miR-128-2-5p hsa-miR-6779-5p hsa-miR-3144-5p hsa-miR-200a-3p hsa-miR-1263 hsa-miR-4707-5p hsa-miR-4533 hsa-miR-3689a-3p hsa-miR-6883-5p hsa-miR-7106-5p hsa-miR-27a-3p hsa-miR-23b-3p hsa-miR-636 hsa-miR-105-5p hsa-miR-381-3p hsa-miR-4441 hsa-miR-4306 hsa-miR-1273h-5p hsa-miR-3689b-3p hsa-miR-377-5p hsa-miR-765 hsa-miR-3150a-3p hsa-miR-7113-5p hsa-miR-4646-5p hsa-miR-186-5p
hsa-miR-6781-5p hsa-miR-130a-3p hsa-miR-204-3p hsa-miR-3689c hsa-miR-4739 hsa-miR-6893-3p hsa-miR-744-5p hsa-miR-194-5p hsa-miR-939-5p hsa-miR-370-3p hsa-miR-4667-3p hsa-miR-4266 hsa-miR-922 hsa-miR-4636 hsa-miR-6785-5p hsa-miR-342-3p hsa-miR-206 hsa-miR-1343-5p hsa-miR-660-3p hsa-miR-4428 hsa-miR-1292-5p hsa-miR-595 hsa-miR-648 hsa-miR-8059 hsa-miR-4706
hsa-miR-6754-5p hsa-miR-6799-5p hsa-miR-4756-5p hsa-miR-6134 hsa-miR-23a-3p hsa-miR-218-5p hsa-miR-149-3p hsa-miR-6888-5p hsa-miR-1298-5p hsa-miR-221-3p hsa-miR-1-3p hsa-miR-5579-5p hsa-miR-7853-5p hsa-miR-4438 hsa-miR-3202 hsa-miR-23a-5p hsa-miR-6825-5p hsa-miR-27b-3p hsa-miR-651-5p hsa-miR-222-3p hsa-miR-6133 hsa-miR-4469 hsa-miR-30b-3p hsa-miR-491-5p hsa-miR-1976
hsa-miR-3689d hsa-miR-128-1-5p hsa-miR-513a-5p hsa-miR-6763-5p hsa-miR-20a-5p hsa-miR-4644 hsa-miR-4471 hsa-miR-4270 hsa-miR-6871-5p hsa-miR-658 hsa-miR-6774-3p hsa-miR-3175 hsa-miR-4463 hsa-miR-1321 hsa-miR-187-3p hsa-miR-1470 hsa-miR-3116 hsa-miR-6780a-5p hsa-miR-6753-5p hsa-miR-4494 hsa-miR-4728-5p hsa-miR-92a-2-5p hsa-miR-2861 hsa-miR-6851-5p hsa-miR-4749-5p
hsa-miR-185-5p hsa-miR-18a-3p hsa-miR-4771 hsa-miR-6086
